# RBSN (rabenosyn, RAB effector)

Organism: Homo sapiens
Source: ChEA3 tissue library, innate immunity
Content: genes co-expressed with the factor in samples of this tissue

Co-expressed genes (300):
MSANTD4, POU6F1, GRIK1, KLHL27, ZNF624, PLP1, BTBD3, YLPM1, MDGA2, WDR17, APC, TMEM106B, SBF2, SCAMP1, FER, NUDCD3, TCF12, GDAP1, SPAST, ZFP90, PJA2, TTBK2, ZC3H6, HACE1, ERC1,
SIPA1L2, HPCAL4, GXYLT1, NSD3, ZNF354C, QKI, SLC4A8, TTC3, BOD1L1, NF1, CFAP90, GARNL3, ATRX, SMAD1, ARHGAP35, FBXO11, NALF1, ITSN1, ZNF532, DOCK7, CLCN3, MPDZ, CASC3, ARL10, FAM168A,
FAM199X, TAOK1, MTX3, DYNC1H1, NCKAP1, KAT6B, TMOD2, MSL1, CMTM4, KIF1B, FZD10, ARHGEF9, USP22, WNT3, PNMA2, CECR2, NUDT3, ZMAT3, ANKRD50, PYGO1, KIAA1549, SCN2A, PIP4K2B, PIK3R3, MEGF8,
ZNF25, SCRN1, TNKS, PDE3A, RUFY3, DZIP1, SPTBN1, ABI2, KALRN, WNK3, SRGAP3, MID1, PCYT1B, SYT11, WASF3, LRRC4C, SYNJ2BP, ZKSCAN1, SCN3B, EIF4G3, ZNF606, AGAP1, RAD17, AP2B1, ST8SIA1,
DLG5, STOX2, PLXNA2, RP11-382A20.3, ZNF558, MYH10, NBEA, MTCL2, SDK1, ANK2, AKAP6, SERINC1, DDX6, BSN, GSK3B, MAGI1, RFTN2, TMEM178B, FRRS1L, RCBTB1, TRIM2, DYNC1LI2, AKT3, KIF5C, ABAT,
CLASP1, MBOAT2, PCDHGB6, NOS1AP, PTPRZ1, CDKN1B, FAT3, PLCH1, CDC42BPA, ACBD5, PEG3, CXADR, TENM3, SPIN1, DZIP3, PPP1R9A, PSIP1, KIAA1549L, PCDHB2, ARMCX4, GPC2, EGLN1, CTNND2, KLF7, MYEF2,
CAMK2D, ADGRL2, SOX9, ADGRB3, RAB6B, CSRNP3, MAP2, TCAF1, ERBB4, NINL, SEMA6A, CSMD2, GAB1, DHX40, MAP1B, MEGF10, PTPRF, GPRASP1, SMARCC2, LSM14A, TMTC2, ZIC3, APC2, FNBP1L, ARHGAP21,
PARD3B, RNF157, GRIA1, GRIA4, EFNB2, ASXL3, MAP6, RSF1, RIMS1, ENAH, ZNF74, NOVA2, SCN3A, DENND2A, LNPK, ZFYVE9, ADCY1, GRIA3, TOX3, FAM171B, JAM2, ST8SIA2, CASD1, NR3C2, NRCAM,
ZFP14, TMEM47, YES1, LRP6, PCDH7, TSPAN6, GPRASP2, MCC, CTPS2, PAX3, SEPTIN3, PCDHA6, KIF3A, PCDHGB7, ZIC1, AGO1, KIF1A, NMNAT2, ADGRL3, LRRTM2, ZIC4, NLGN4X, FZD3, SLC35F1, BICD1,
PTPN11, ZFHX4, SLC39A10, PGAP1, DACH1, MAPK10, RP3-403A15.5, PRRC2B, ZNF536, MAGI2, OGA, RHOBTB1, PTPRD, C14orf132, SHANK2, ZNF711, KIF5A, PRXL2A, RNF150, APP, DCX, TJP1, MN1, CRB2, PLCXD3,
TMEFF1, VGLL3, DCLK1, ARFGEF3, KATNAL1, PTPN13, LRP2, LMX1B, DNAJC18, FIGN, AFDN, CLVS2, ROBO1, TMCC1, TENM2, PLCB1, LIFR, TNIK, NTRK2, LRP4, SOX11, DENND2B, LGR4, ELMOD1, DLG2,
PNMA8A, MORN4, WWTR1, CLASP2, IFT38, FHOD3, NEO1, DAB1, GPRASP3, CASTOR3P, MARK1, DCLK2, UBN2, GPM6A, PFN2, COL4A5, PRICKLE2, EDNRB, GPM6B, KIF3C, CADPS, NOVA1, TP53BP1, CCDC102B, POU3F2
